adenine and adenosine salvage I
Mus musculus, MouseCyc, ConsensusPathDB

Genes (2):
- Pnp (purine-nucleoside phosphorylase)
- Aprt (adenine phosphoribosyl transferase)
